1-phosphatidylinositol-3-kinase activity
Xenopus tropicalis, Gene Ontology annotations

Catalysis of the reaction: a 1-phosphatidyl-1D-myo-inositol + ATP = a 1-phosphatidyl-1D-myo-inositol 3-phosphate + ADP + H+.

Identifier: GO:0016303
Synonyms: 1-phosphatidylinositol 3-kinase activity; PI3-kinase activity; PI3K; PtdIns-3-kinase activity
Parent terms: is a phosphatidylinositol kinase activity
Aspect: molecular function
Evidence codes: IBA biological aspect of ancestor; IEA electronic annotation

Genes annotated directly: enables, IEA; IBA (7):
- pik3cb (phosphatidylinositol-4,5-bisphosphate 3-kinase catalytic subunit beta)
- pik3c2g (phosphatidylinositol-4-phosphate 3-kinase catalytic subunit type 2 gamma)
- pik3c2a (phosphatidylinositol-4-phosphate 3-kinase catalytic subunit type 2 alpha)
- pik3c2b (phosphatidylinositol-4-phosphate 3-kinase catalytic subunit type 2 beta)
- pik3c3 (phosphatidylinositol 3-kinase catalytic subunit type 3)
- pik3ca (phosphatidylinositol-4,5-bisphosphate 3-kinase catalytic subunit alpha)
- pik3cg (phosphatidylinositol-4,5-bisphosphate 3-kinase catalytic subunit gamma)
